# neuronal ceroid lipofuscinosis 8

Organism: Mus musculus
Source: Alliance of Genome Resources disease annotations
Evidence codes: IEA electronic annotation; TAS traceable author statement

A neuronal ceroid lipofuscinosis that is characterized by a late infantile onset of symptoms (seizures or motor impairment followed by mental regression, myoclonus, speech impairment, loss of vision, and personality disorders) and a mixed combination of 'granular,' 'curvilinear,' and 'fingerprint' profile lipopigment patterns and has material basis in homozygous or compound heterozygous mutation in the CLN8 gene on chromosome 8p23.

Associated genes (1):
- Cln8 (CLN8 transmembrane ER and ERGIC protein): implicated, TAS (Cln8<mnd>) PMID:10191135; TAS (Cln8<mnd>) PMID:7683855 | implicated via orthology, IEA based on CLN8 (Hsa)

Identifier: DOID:0110723
Synonyms: CLN8
Parent terms: is a autosomal recessive disease; is a neuronal ceroid lipofuscinosis
